alimentary system (part 3 of 3)
Mus musculus, Alliance of Genome Resources curated wild-type expression

Identifier: EMAPA:16246
Parent terms: is a organ system; part of visceral organ system
Child terms with annotated genes: gut (7808); mouth-foregut junction (5); oral region (5228); anal region (43); alimentary system epithelium (2016); intestine (4850); alimentary system mesenchyme (832); alimentary system smooth muscle (201); alimentary system ectoderm (139); alimentary system endoderm (149); alimentary system vascular element (22); alimentary system mucosa (1021); alimentary system mesentery (268); alimentary system serosa (13)
Aspect: anatomical structure
Further genes annotated only to more specific terms: 6866

Genes expressed here, continued:
- Yars2 (tyrosyl-tRNA synthetase 2 (mitochondrial)): (TS22, RNA in situ) PMID:14681479
- Tyms: (TS22, RNA in situ) PMID:14681479
- Alg8: (TS22, RNA in situ) PMID:14681479
- Rars2: (TS22, RNA in situ) PMID:14681479
- Plcb3 (phospholipase C, beta 3): (TS22, RNA in situ) PMID:14681479
- Gas5: (TS22, RNA in situ) PMID:14681479
- Nsdhl: (TS22, RNA in situ) PMID:14681479
- Aatf: (TS22, RNA in situ) PMID:14681479
- Parvg: (TS22, RNA in situ) PMID:14681479
- Vdac2: (TS22, RNA in situ) PMID:14681479
- Man1a: (TS22, RNA in situ) PMID:14681479
- Maoa: (TS22, RNA in situ) PMID:14681479
- Nf2: (TS22, RNA in situ) PMID:14681479
- Dab1: (TS22, RNA in situ) PMID:14681479
- Atp5f1c: (TS22, RNA in situ) PMID:14681479
- Pank1: (TS22, RNA in situ) PMID:14681479
- Per2: (TS22, RNA in situ) PMID:14681479
- Dkk4: (TS22, RNA in situ) PMID:14681479
- Txnip: (TS22, RNA in situ) PMID:14681479
- Agl (amylo-1,6-glucosidase, 4-alpha-glucanotransferase): (TS22, RNA in situ) PMID:14681479
- Col6a1 (collagen, type VI, alpha 1): (TS28, immunohistochemistry) PMID:8853993; (TS27, immunohistochemistry) PMID:8853993; 1 more
- Pnrc1: (TS22, RNA in situ) PMID:14681479
- Alg2: (TS22, RNA in situ) PMID:14681479
- Auts2: (TS22, RNA in situ) PMID:14681479
- Nek6: (TS22, RNA in situ) PMID:14681479
- Galnt18: (TS22, RNA in situ) PMID:14681479
- Vars1: (TS22, RNA in situ) PMID:14681479
- Siah1b: (TS22, RNA in situ) PMID:14681479
- Hsd17b4: (TS22, RNA in situ) PMID:14681479
- Ucp2: (TS22, RNA in situ) PMID:14681479
- Apoa2: (TS22, RNA in situ) PMID:14681479
- Sv2b: (TS22, RNA in situ) PMID:14681479
- Map3k14: (TS22, RNA in situ) PMID:14681479
- L2hgdh: (TS22, RNA in situ) PMID:14681479
- Pla1a (phospholipase A1 member A): (TS22, RNA in situ) PMID:14681479
- Adcy7: (TS22, RNA in situ) PMID:14681479
- Slc25a21: (TS22, RNA in situ) PMID:14681479
- Pds5a: (TS22, RNA in situ) PMID:14681479
- Aspa: (TS22, RNA in situ) PMID:14681479
- Rbm4: (TS22, RNA in situ) PMID:14681479
- Dnmt3l: (TS22, RNA in situ) PMID:14681479
- Atp5mg: (TS22, RNA in situ) PMID:14681479
- Msx2: (TS22, RNA in situ) PMID:14681479
- Hs6st1: (TS22, RNA in situ) PMID:14681479
- Tcf7: (TS22, RNA in situ) PMID:14681479
- Ca15 (carbonic anhydrase 15): (TS22, RNA in situ) PMID:14681479
- Alas2: (TS22, RNA in situ) PMID:14681479
- Prdx3: (TS22, RNA in situ) PMID:14681479
- Hars1: (TS22, RNA in situ) PMID:14681479
- Ap2m1: (TS22, RNA in situ) PMID:14681479
- Lrp5: (TS22, RNA in situ) PMID:14681479
- Syt10: (TS22, RNA in situ) PMID:14681479
- Ptdss1: (TS22, RNA in situ) PMID:14681479
- Mtmr1: (TS22, RNA in situ) PMID:14681479
- Degs1: (TS22, RNA in situ) PMID:14681479
- Gabpa: (TS22, RNA in situ) PMID:14681479
- Nmnat2: (TS22, RNA in situ) PMID:14681479
- Notch3: (TS22, RNA in situ) PMID:14681479
- Phactr2: (TS23, RNA in situ) PMID:21267068
- Dgat2: (TS22, RNA in situ) PMID:14681479
- Slc17a4: (TS22, RNA in situ) PMID:14681479
- Mthfs: (TS22, RNA in situ) PMID:14681479
- Mapk6 (mitogen-activated protein kinase 6): (TS22, RNA in situ) PMID:14681479
- Ctnnd1: (TS26, northern) PMID:1334250
- Adcy5: (TS22, RNA in situ) PMID:14681479
- Frzb: (TS22, RNA in situ) PMID:14681479
- Efnb3: (TS22, RNA in situ) PMID:14681479
- Ncor1: (TS22, RNA in situ) PMID:14681479
- Uqcrfs1: (TS22, RNA in situ) PMID:14681479
- Entpd3 (ectonucleoside triphosphate diphosphohydrolase 3): (TS22, RNA in situ) PMID:14681479
- Mcm5 (minichromosome maintenance complex component 5): (TS22, RNA in situ) PMID:14681479
- Fgf10 (fibroblast growth factor 10): (TS22, RNA in situ) PMID:14681479
- Phc1: (TS22, RNA in situ) PMID:14681479
- Svop: (TS22, RNA in situ) PMID:14681479
- Lztr1: (TS22, RNA in situ) PMID:14681479
- Plcd3: (TS22, RNA in situ) PMID:14681479
- Itga9 (integrin alpha 9): (TS20, immunohistochemistry) PMID:8601035
- Atp1b1: (TS22, RNA in situ) PMID:14681479
- Mat2b: (TS22, RNA in situ) PMID:14681479
- Sptlc3: (TS22, RNA in situ) PMID:14681479
- Cdk11b: (TS22, RNA in situ) PMID:14681479
- Spast: (TS22, RNA in situ) PMID:14681479
- Dll1: (TS22, RNA in situ) PMID:14681479
- Gata3: (TS22, RNA in situ) PMID:14681479
- Rrm2b: (TS22, RNA in situ) PMID:14681479
- Arid1a: (TS22, RNA in situ) PMID:14681479
- Foxe3: (TS22, RNA in situ) PMID:14681479
- Mlycd: (TS22, RNA in situ) PMID:14681479
- Dlx3: (TS22, RNA in situ) PMID:14681479
- Mylip: (TS22, RNA in situ) PMID:14681479
- Bhmt: (TS22, RNA in situ) PMID:14681479
- Vdr: (TS22, RNA in situ) PMID:14681479
- Rfk: (TS22, RNA in situ) PMID:14681479
- Elf4: (TS22, RNA in situ) PMID:14681479
- Nkain4: (TS22, RNA in situ) PMID:14681479
- Fzd4: (TS19, RNA in situ) PMID:18364260; (TS22, RNA in situ) PMID:14681479
- Idi1: (TS22, RNA in situ) PMID:14681479
- Brwd1: (TS22, RNA in situ) PMID:14681479
- Acp1: (TS22, RNA in situ) PMID:14681479
- Acad8: (TS22, RNA in situ) PMID:14681479
- Arhgap5: (TS22, RNA in situ) PMID:14681479
- Acsbg1: (TS22, RNA in situ) PMID:14681479
- Igfbpl1: (TS22, RNA in situ) PMID:14681479
- Gdi2: (TS22, RNA in situ) PMID:14681479
- Rfx7: (TS22, RNA in situ) PMID:14681479
- Cerk: (TS22, RNA in situ) PMID:14681479
- Hs6st2: (TS13, RNA in situ) PMID:15499561
- Arg1: (TS22, RNA in situ) PMID:14681479
- Sv2c (synaptic vesicle glycoprotein 2c): (TS22, RNA in situ) PMID:14681479
- Map2k2: (TS22, RNA in situ) PMID:14681479
- Slc6a13: (TS22, RNA in situ) PMID:14681479
- Mansc1: (TS22, RNA in situ) PMID:14681479
- Septin5: (TS22, RNA in situ) PMID:14681479
- Pdxk (pyridoxal (pyridoxine, vitamin B6) kinase): (TS22, RNA in situ) PMID:14681479
- Son: (TS22, RNA in situ) PMID:14681479
- Ube2k: (TS22, RNA in situ) PMID:14681479
- Rgn (regucalcin): (TS22, RNA in situ) PMID:14681479
- Icmt: (TS22, RNA in situ) PMID:14681479
- Acadl: (TS22, RNA in situ) PMID:14681479
- Chrm3: (TS22, RNA in situ) PMID:14681479
- Crtc2 (CREB regulated transcription coactivator 2): (TS22, RNA in situ) PMID:14681479
- Slc22a15: (TS22, RNA in situ) PMID:14681479
- Aldh1a3: (TS22, RNA in situ) PMID:14681479
- Hoxd10: (TS22, RNA in situ) PMID:14681479
- Cdh5: (TS22, RNA in situ) PMID:14681479
- Cmpk1: (TS22, RNA in situ) PMID:14681479
- Asl: (TS22, RNA in situ) PMID:14681479
- Tsc22d1: (TS22, RNA in situ) PMID:14681479
- Naa50: (TS22, RNA in situ) PMID:14681479
- Bdp1: (TS22, RNA in situ) PMID:14681479
- Foxo3: (TS22, RNA in situ) PMID:14681479
- Isl1: (TS22, RNA in situ) PMID:14681479
- Qpct: (TS22, RNA in situ) PMID:14681479
- Lef1: (TS22, RNA in situ) PMID:14681479
- Sdha: (TS22, RNA in situ) PMID:14681479
- Ctsa: (TS22, RNA in situ) PMID:14681479
- Mgll: (TS22, RNA in situ) PMID:14681479
- Fmo2: (TS22, RNA in situ) PMID:14681479
- Tead2: (TS23, RNA in situ) PMID:21267068
- Hsd17b12 (hydroxysteroid (17-beta) dehydrogenase 12): (TS22, RNA in situ) PMID:14681479
- Rrm1: (TS22, RNA in situ) PMID:14681479
- Npepps: (TS22, RNA in situ) PMID:14681479
- Cyp2c50: (TS22, RNA in situ) PMID:14681479
- Ip6k1: (TS22, RNA in situ) PMID:14681479
- Dlk1: (TS22, RNA in situ) PMID:14681479
- Slc7a4: (TS22, RNA in situ) PMID:14681479
- Ptgs1: (TS22, RNA in situ) PMID:14681479
- Ptgds: (TS22, RNA in situ) PMID:14681479
- Clu: (TS22, RNA in situ) PMID:14681479
- Slc4a8: (TS22, RNA in situ) PMID:14681479
- Nt5c2: (TS22, RNA in situ) PMID:14681479
- Ncoa6 (nuclear receptor coactivator 6): (TS22, RNA in situ) PMID:14681479
- Pgd: (TS22, RNA in situ) PMID:14681479
- Ganab: (TS22, RNA in situ) PMID:14681479
- B3gnt7: (TS22, RNA in situ) PMID:14681479
- Glb1: (TS22, RNA in situ) PMID:14681479
- Cox7a2l (cytochrome c oxidase subunit 7A2 like): (TS22, RNA in situ) PMID:14681479
- Alx4: (TS22, RNA in situ) PMID:14681479
- Ntan1: (TS22, RNA in situ) PMID:14681479
- Chst13: (TS22, RNA in situ) PMID:14681479
- Kdm1b: (TS22, RNA in situ) PMID:14681479
- Cdh4: (TS22, RNA in situ) PMID:14681479
- Cdh2: (TS22, RNA in situ) PMID:14681479
- Polr2h (polymerase (RNA) II (DNA directed) polypeptide H): (TS22, RNA in situ) PMID:14681479
- Cox5a: (TS22, RNA in situ) PMID:14681479
- Strn4 (striatin, calmodulin binding protein 4): (TS23, RNA in situ) PMID:21267068
- Tacr1: (TS22, RNA in situ) PMID:14681479
- Tbk1: (TS22, RNA in situ) PMID:14681479
- Psmc3: (TS22, RNA in situ) PMID:14681479
- Tbr1: (TS22, RNA in situ) PMID:14681479
- Tsnax: (TS23, RNA in situ) PMID:21267068
- Mcm7: (TS22, RNA in situ) PMID:14681479
- Plcg2: (TS22, RNA in situ) PMID:14681479
- Neu1: (TS22, RNA in situ) PMID:14681479
- Cdh19 (cadherin 19, type 2): (TS22, RNA in situ) PMID:14681479
- Anxa5 (annexin A5): (TS23, RNA in situ) PMID:21267068
- Gpx1: (TS22, RNA in situ) PMID:14681479
- Actn2: (TS22, RNA in situ) PMID:14681479
- Pcyox1: (TS22, RNA in situ) PMID:14681479
- Slc43a1: (TS22, RNA in situ) PMID:14681479
- Wnt1: (TS22, RNA in situ) PMID:14681479
- Trhr: (TS22, RNA in situ) PMID:14681479
- Atp1a3: (TS22, RNA in situ) PMID:14681479
- Mogat2: (TS22, RNA in situ) PMID:14681479
- Hpd: (TS22, RNA in situ) PMID:14681479
- Slc35f2: (TS22, RNA in situ) PMID:14681479
- Ndufa9: (TS22, RNA in situ) PMID:14681479
- Tgds: (TS22, RNA in situ) PMID:14681479
- Ccnl2: (TS22, RNA in situ) PMID:14681479
- Dgkg: (TS22, RNA in situ) PMID:14681479
- Spr: (TS22, RNA in situ) PMID:14681479
- Lhx6: (TS22, RNA in situ) PMID:14681479
- Klf5: (TS24, RNA in situ) PMID:11472850
- Tars3: (TS22, RNA in situ) PMID:14681479
- Alg3: (TS22, RNA in situ) PMID:14681479
- Cda: (TS22, RNA in situ) PMID:14681479
- Nudc: (TS22, RNA in situ) PMID:14681479
- Aldh1l1: (TS22, RNA in situ) PMID:14681479
- Igf2: (TS23, RNA in situ) PMID:21267068; (TS22, RNA in situ) PMID:14681479
- Nampt: (TS22, RNA in situ) PMID:14681479
- Pi4k2a: (TS22, RNA in situ) PMID:14681479
- Slc27a1: (TS22, RNA in situ) PMID:14681479
- Inpp5a: (TS22, RNA in situ) PMID:14681479
- Mgat2: (TS22, RNA in situ) PMID:14681479
- Etfb: (TS22, RNA in situ) PMID:14681479
- Gusb: (TS22, RNA in situ) PMID:14681479
- Six5: (TS22, RNA in situ) PMID:14681479
- Pcca: (TS22, RNA in situ) PMID:14681479
- Kmt2b: (TS22, RNA in situ) PMID:14681479
- Slit2: (TS22, RNA in situ) PMID:14681479
- Cdh1: (TS22, RNA in situ) PMID:14681479
- Kars1: (TS22, RNA in situ) PMID:14681479
- Chst5: (TS22, RNA in situ) PMID:14681479
- Atp5f1a: (TS22, RNA in situ) PMID:14681479
- Apba2 (amyloid beta precursor protein binding family A member 2): (TS22, RNA in situ) PMID:14681479
- Ephb6: (TS22, RNA in situ) PMID:14681479
- Guk1: (TS22, RNA in situ) PMID:14681479
- Eya1: (TS17, RNA in situ) PMID:9817915; (TS20, RNA in situ) PMID:9817915; 1 more
- Mgat4a: (TS22, RNA in situ) PMID:14681479
- Abcc4: (TS22, RNA in situ) PMID:14681479
- Setd1a: (TS22, RNA in situ) PMID:14681479
- Pfkfb3: (TS22, RNA in situ) PMID:14681479
- Hyal3: (TS22, RNA in situ) PMID:14681479
- Mafb: (TS22, RNA in situ) PMID:14681479
- Enpp2: (TS22, RNA in situ) PMID:14681479
- Cdca5: (TS22, RNA in situ) PMID:14681479
- Folr1: (TS22, RNA in situ) PMID:14681479
- Ndufa2: (TS22, RNA in situ) PMID:14681479
- Prodh2: (TS22, RNA in situ) PMID:14681479
- Uchl1: (TS22, RNA in situ) PMID:14681479
- Bcat2: (TS22, RNA in situ) PMID:14681479
- Thrsp: (TS22, RNA in situ) PMID:14681479
- Ass1: (TS22, RNA in situ) PMID:14681479
- Epha3: (TS22, RNA in situ) PMID:14681479
- Pole3: (TS22, RNA in situ) PMID:14681479
- Uqcrc1: (TS22, RNA in situ) PMID:14681479
- Mapk1: (TS22, RNA in situ) PMID:14681479
- Slc2a4: (TS22, RNA in situ) PMID:14681479
- Spcs1: (TS22, RNA in situ) PMID:14681479
- Maged1: (TS23, RNA in situ) PMID:21267068
- Ech1: (TS22, RNA in situ) PMID:14681479
- Esrrb (estrogen related receptor, beta): (TS22, RNA in situ) PMID:14681479
- Epcam: (TS22, RNA in situ) PMID:14681479
- Kyat1 (kynurenine aminotransferase 1): (TS22, RNA in situ) PMID:14681479
- Cdh3: (TS22, RNA in situ) PMID:14681479
- Mageh1: (TS22, RNA in situ) PMID:14681479
- Neurl1b: (TS21, RNA in situ) PMID:19723503
- Mgam: (TS22, RNA in situ) PMID:14681479
- St6gal1: (TS22, RNA in situ) PMID:14681479
- Enpp1: (TS22, RNA in situ) PMID:14681479
- Cpt2: (TS22, RNA in situ) PMID:14681479
- Ldhb (lactate dehydrogenase B): (TS22, RNA in situ) PMID:14681479
- Cox4i2: (TS22, RNA in situ) PMID:14681479
- Arf3 (ARF GTPase 3): (TS22, RNA in situ) PMID:14681479
- Atp6v0c: (TS22, RNA in situ) PMID:14681479
- Polr2f: (TS22, RNA in situ) PMID:14681479
- Mecp2: (TS22, RNA in situ) PMID:14681479
- Foxd1: (TS22, RNA in situ) PMID:14681479
- Adss2: (TS22, RNA in situ) PMID:14681479
- Pik3c2g: (TS22, RNA in situ) PMID:14681479
- Acot4: (TS22, RNA in situ) PMID:14681479
- Prdx1 (peroxiredoxin 1): (TS22, RNA in situ) PMID:14681479
- Etfa: (TS22, RNA in situ) PMID:14681479
- Nkx2-4: (TS22, RNA in situ) PMID:14681479
- Cox6a2: (TS22, RNA in situ) PMID:14681479
- Thra: (TS22, RNA in situ) PMID:14681479
- Slfn3: (TS22, RNA in situ) PMID:14681479
- Bche: (TS22, RNA in situ) PMID:14681479
- Naprt: (TS22, RNA in situ) PMID:14681479
- Dicer1: (TS22, RNA in situ) PMID:14681479
- Suv39h2: (TS22, RNA in situ) PMID:14681479
- Gmpr2: (TS22, RNA in situ) PMID:14681479
- Abcg4: (TS22, RNA in situ) PMID:14681479
- Atp1a1: (TS22, RNA in situ) PMID:14681479
- Pla2g12b: (TS22, RNA in situ) PMID:14681479
- Msto1: (TS22, RNA in situ) PMID:14681479
- Nfkb1: (TS22, RNA in situ) PMID:14681479
- Plcd1: (TS22, RNA in situ) PMID:14681479
- Prkag2: (TS22, RNA in situ) PMID:14681479
- Lpcat3: (TS22, RNA in situ) PMID:14681479
- Plxna3: (TS22, RNA in situ) PMID:14681479
- Ppt1: (TS22, RNA in situ) PMID:14681479
- Rara: (TS22, RNA in situ) PMID:14681479
- Nudt5: (TS22, RNA in situ) PMID:14681479
- Bco1: (TS22, RNA in situ) PMID:14681479
- Thtpa: (TS22, RNA in situ) PMID:14681479
- Idh1: (TS22, RNA in situ) PMID:14681479
- Sars2: (TS22, RNA in situ) PMID:14681479
- Atp6v1c1: (TS22, RNA in situ) PMID:14681479
- B3gnt8: (TS22, RNA in situ) PMID:14681479
- Suclg1: (TS22, RNA in situ) PMID:17626619; (TS22, RNA in situ) PMID:14681479
- Pde4dip: (TS22, RNA in situ) PMID:14681479
- Cryzl1: (TS22, RNA in situ) PMID:14681479
- Nedd4: (TS23, RNA in situ) PMID:21267068
- Fkbp3: (TS22, RNA in situ) PMID:14681479
- Fgf7: (TS22, RNA in situ) PMID:14681479
- St6galnac5: (TS22, RNA in situ) PMID:14681479
- Hadha: (TS22, RNA in situ) PMID:14681479
- Pts: (TS22, RNA in situ) PMID:14681479
- Wars2: (TS22, RNA in situ) PMID:14681479
- Smad5: (TS22, RNA in situ) PMID:14681479
- Pla2g7: (TS22, RNA in situ) PMID:14681479
- Jun: (TS22, RNA in situ) PMID:14681479
- Bmpr1a: (TS22, RNA in situ) PMID:14681479
- Tnni3 (troponin I, cardiac 3): (TS22, RNA in situ) PMID:14681479
- Pik3r1: (TS22, RNA in situ) PMID:14681479
- Atp5f1d: (TS22, RNA in situ) PMID:14681479
- Asah1: (TS22, RNA in situ) PMID:14681479
- Twf1: (TS22, RNA in situ) PMID:14681479
- Slc9a1: (TS22, RNA in situ) PMID:14681479
- Tgfbr1: (TS22, RNA in situ) PMID:14681479
- Slc16a6: (TS22, RNA in situ) PMID:14681479
- Cox4i1: (TS22, RNA in situ) PMID:14681479
- Bhlhe22: (TS22, RNA in situ) PMID:14681479
- Txndc12: (TS22, RNA in situ) PMID:14681479
- Grik1 (glutamate receptor, ionotropic, kainate 1): (TS22, RNA in situ) PMID:14681479
- Grm3: (TS22, RNA in situ) PMID:14681479
- Taf1d: (TS22, RNA in situ) PMID:14681479
- Smpd2: (TS22, RNA in situ) PMID:14681479
- Ppp2ca: (TS22, RNA in situ) PMID:14681479
- Hoxb4 (homeobox B4): (TS22, RNA in situ) PMID:14681479
- St3gal5: (TS22, RNA in situ) PMID:14681479
- Bach1: (TS22, RNA in situ) PMID:14681479
- Rdh7: (TS26, RT-PCR) PMID:10876094
- Lss (lanosterol synthase): (TS22, RNA in situ) PMID:14681479
- B4galt6: (TS22, RNA in situ) PMID:14681479
- Map4k1: (TS24, northern) PMID:9003777
- Art5 (ADP-ribosyltransferase 5): (TS22, RNA in situ) PMID:14681479
- Dck: (TS22, RNA in situ) PMID:14681479
- P4ha3: (TS22, RNA in situ) PMID:14681479
- Aldh18a1: (TS22, RNA in situ) PMID:14681479
- Mthfsl: (TS22, RNA in situ) PMID:14681479
- Plpp3: (TS22, RNA in situ) PMID:14681479
- Ivd: (TS22, RNA in situ) PMID:14681479
- Dctd: (TS22, RNA in situ) PMID:14681479
- Mdh1: (TS22, RNA in situ) PMID:14681479
- Pde5a: (TS22, RNA in situ) PMID:14681479
- Rpp14: (TS22, RNA in situ) PMID:14681479
- Alad (aminolevulinate, delta-, dehydratase): (TS22, RNA in situ) PMID:14681479
- Galk2 (galactokinase 2): (TS22, RNA in situ) PMID:14681479
- Otx2: (TS22, RNA in situ) PMID:14681479
- Runx3: (TS22, RNA in situ) PMID:14681479
- Sik1: (TS22, RNA in situ) PMID:14681479
- Chrnb2: (TS22, RNA in situ) PMID:14681479
- Prdx6b: (TS22, RNA in situ) PMID:14681479
- Gata2: (TS22, RNA in situ) PMID:14681479
- Dnmt3b (DNA methyltransferase 3B): (TS22, RNA in situ) PMID:14681479
- Ngfr: (TS22, RNA in situ) PMID:14681479
- Pola2 (polymerase (DNA directed), alpha 2): (TS22, RNA in situ) PMID:14681479
- Mettl2: (TS22, RNA in situ) PMID:14681479
- Fam114a2: (TS22, RNA in situ) PMID:14681479
- Homer1: (TS22, RNA in situ) PMID:14681479
- Supt16: (TS22, RNA in situ) PMID:14681479
- Gfap: (TS22, RNA in situ) PMID:14681479
- Atf6b: (TS22, RNA in situ) PMID:14681479
- Foxa1: (TS22, RNA in situ) PMID:14681479
- Foxj1 (forkhead box J1): (TS22, RNA in situ) PMID:14681479
- Usp16: (TS22, RNA in situ) PMID:14681479
- Atxn7: (TS23, RNA in situ) PMID:21267068
- Comtd1: (TS22, RNA in situ) PMID:14681479
- Aldh3a2 (aldehyde dehydrogenase family 3, subfamily A2): (TS22, RNA in situ) PMID:14681479
- Pecr: (TS22, RNA in situ) PMID:14681479
- Ddo: (TS22, RNA in situ) PMID:14681479
- Chrd: (TS22, RNA in situ) PMID:14681479
- Plod1: (TS22, RNA in situ) PMID:14681479
- Cdkn2c: (TS22, RNA in situ) PMID:14681479
- Ces1c: (TS22, RNA in situ) PMID:14681479
- Lpl: (TS22, RNA in situ) PMID:14681479
- Copg1: (TS22, RNA in situ) PMID:14681479
- Dld: (TS22, RNA in situ) PMID:14681479
- Pde3b: (TS22, RNA in situ) PMID:14681479
- Pde8b: (TS22, RNA in situ) PMID:14681479
- Ifi47: (TS22, RNA in situ) PMID:14681479
- Drd1: (TS22, RNA in situ) PMID:14681479
- Dusp14: (TS22, RNA in situ) PMID:14681479
- Ugdh: (TS22, RNA in situ) PMID:14681479
- Ndufs4: (TS22, RNA in situ) PMID:14681479
- Polr3gl: (TS22, RNA in situ) PMID:14681479
- Snhg8: (TS22, RNA in situ) PMID:14681479
- Pdk1: (TS22, RNA in situ) PMID:14681479
- Cstb: (TS22, RNA in situ) PMID:14681479
- Bckdhb: (TS22, RNA in situ) PMID:14681479
- Acaa2: (TS22, RNA in situ) PMID:14681479
- Pigp: (TS22, RNA in situ) PMID:14681479
- Mybbp1a: (TS22, RNA in situ) PMID:14681479
- Syt5: (TS22, RNA in situ) PMID:14681479
- Pnpo: (TS22, RNA in situ) PMID:14681479
- Vps26c: (TS22, RNA in situ) PMID:14681479
- Wnt16 (WNT family member 16): (TS22, RNA in situ) PMID:14681479
- Acsl4: (TS22, RNA in situ) PMID:14681479
- Mdh2: (TS22, RNA in situ) PMID:14681479
- Zfpm1 (zinc finger protein, multitype 1): (TS22, RNA in situ) PMID:14681479
- B3galnt1: (TS22, RNA in situ) PMID:14681479
- Pold4: (TS22, RNA in situ) PMID:14681479
- B4galnt1: (TS22, RNA in situ) PMID:14681479
- Etl4: (TS15, knock-in reporter) PMID:21069351
- Zfp788: (TS22, RNA in situ) PMID:14681479
- Wif1: (TS22, RNA in situ) PMID:14681479
- Agpat2: (TS22, RNA in situ) PMID:14681479
- Ppm1f: (TS23, RNA in situ) PMID:21267068
- Zbtb20: (TS22, RNA in situ) PMID:14681479
- Gnao1: (TS22, RNA in situ) PMID:14681479
- Mif: (TS22, RNA in situ) PMID:14681479
- Uqcrb (ubiquinol-cytochrome c reductase binding protein): (TS22, RNA in situ) PMID:14681479
- Uqcrh (ubiquinol-cytochrome c reductase hinge protein): (TS22, RNA in situ) PMID:14681479
- E2f6: (TS22, RNA in situ) PMID:14681479
- Pdxp: (TS22, RNA in situ) PMID:14681479
- Pde4d: (TS22, RNA in situ) PMID:14681479
- Sox4 (SRY (sex determining region Y)-box 4): (TS22, RNA in situ) PMID:14681479
- Cebpb: (TS22, RNA in situ) PMID:14681479
- Pld3: (TS22, RNA in situ) PMID:14681479
- Manba: (TS22, RNA in situ) PMID:14681479
- Glyctk: (TS22, RNA in situ) PMID:14681479
- Pcdha: (TS22, RNA in situ) PMID:14681479
- Cyp2j6 (cytochrome P450, family 2, subfamily j, polypeptide 6): (TS22, RNA in situ) PMID:14681479
- Marcksl1: (TS22, RNA in situ) PMID:14681479
- Sco2: (TS22, RNA in situ) PMID:14681479
- Has2: (TS22, RNA in situ) PMID:14681479
- Gpr88: (TS22, RNA in situ) PMID:14681479
- Gabre: (TS22, RNA in situ) PMID:14681479
- Drg1: (TS22, RNA in situ) PMID:14681479
- Mtr (5-methyltetrahydrofolate-homocysteine methyltransferase): (TS22, RNA in situ) PMID:14681479
- Igf1: (TS22, RNA in situ) PMID:14681479
- Mapk3: (TS22, RNA in situ) PMID:14681479
- Tbxas1: (TS22, RNA in situ) PMID:14681479
- Atp1b2: (TS22, RNA in situ) PMID:14681479
- Neurog3: (TS22, RNA in situ) PMID:14681479
- Trit1: (TS22, RNA in situ) PMID:14681479
- Plxnc1: (TS22, RNA in situ) PMID:14681479
- Gja1: (TS22, RNA in situ) PMID:14681479
- Kcnj6: (TS22, RNA in situ) PMID:14681479
- Dusp10: (TS22, RNA in situ) PMID:14681479
- Gpr101 (G protein-coupled receptor 101): (TS22, RNA in situ) PMID:14681479
- Calm1: (TS22, RNA in situ) PMID:14681479
- Mgat5: (TS22, RNA in situ) PMID:14681479
- Cnot6: (TS22, RNA in situ) PMID:14681479
- Mthfd2 (methylenetetrahydrofolate dehydrogenase (NAD+ dependent), methenyltetrahydrofolate cyclohydrolase): (TS22, RNA in situ) PMID:14681479
- Nme2: (TS22, RNA in situ) PMID:14681479
- Fth1: (TS22, RNA in situ) PMID:14681479
- Bcat1: (TS22, RNA in situ) PMID:14681479
- Kpna4: (TS22, RNA in situ) PMID:14681479
- Col18a1: (TS22, RNA in situ) PMID:14681479
- Plcb4: (TS22, RNA in situ) PMID:14681479
- Smarca4: (TS22, RNA in situ) PMID:14681479
- Abca7 (ATP-binding cassette, sub-family A member 7): (TS22, RNA in situ) PMID:14681479
- Galnt12: (TS22, RNA in situ) PMID:14681479
- Efnb1: (TS22, RNA in situ) PMID:14681479
- Trp53bp2: (TS22, RNA in situ) PMID:14681479
- Srebf1: (TS22, RNA in situ) PMID:14681479
- Otp: (TS22, RNA in situ) PMID:14681479
- St3gal1: (TS22, RNA in situ) PMID:14681479
- Foxd3: (TS22, RNA in situ) PMID:14681479
- Sox11: (TS15, RNA in situ) PMID:9337129; (TS13, RNA in situ) PMID:9337129; 1 more
- Gpx3 (glutathione peroxidase 3): (TS22, RNA in situ) PMID:14681479
- Ext1: (TS22, RNA in situ) PMID:14681479
- Pparg: (TS22, RNA in situ) PMID:14681479
- Atp5mc1: (TS22, RNA in situ) PMID:14681479
- Shh: (TS22, RNA in situ) PMID:14681479
- Pitx1: (TS22, RNA in situ) PMID:14681479
- Kif15: (TS22, RNA in situ) PMID:14681479
- Pglyrp3: (TS22, RNA in situ) PMID:14681479
- Optn: (TS22, RNA in situ) PMID:14681479
- Jade3 (jade family PHD finger 3): (TS22, RNA in situ) PMID:14681479
- Fzd5: (TS22, RNA in situ) PMID:14681479
- Chst2: (TS22, RNA in situ) PMID:14681479
- Ehmt2: (TS22, RNA in situ) PMID:14681479
- Kpna2: (TS22, RNA in situ) PMID:14681479
- Aadac: (TS22, RNA in situ) PMID:14681479
- Rfx2: (TS22, RNA in situ) PMID:14681479
- Aprt: (TS22, RNA in situ) PMID:14681479
- Uros: (TS22, RNA in situ) PMID:14681479
- Pcdh17: (TS22, RNA in situ) PMID:14681479
- Nrk: (TS22, RNA in situ) PMID:14681479
- Ptprm: (TS23, RNA in situ) PMID:21267068; (TS22, RNA in situ) PMID:14681479
- Ehmt1: (TS22, RNA in situ) PMID:14681479
- Pde1c: (TS22, RNA in situ) PMID:14681479
- Lta4h (leukotriene A4 hydrolase): (TS22, RNA in situ) PMID:14681479
- Hs3st6: (TS22, RNA in situ) PMID:14681479
- Bdh1: (TS22, RNA in situ) PMID:14681479
- Aldoa: (TS22, RNA in situ) PMID:14681479
- Gmds: (TS22, RNA in situ) PMID:14681479
- Ggt6: (TS22, RNA in situ) PMID:14681479
- Pdhb: (TS22, RNA in situ) PMID:14681479
- Abcd3: (TS22, RNA in situ) PMID:14681479
- Plcb1: (TS22, RNA in situ) PMID:14681479
- Chst15 (carbohydrate sulfotransferase 15): (TS22, RNA in situ) PMID:14681479
- Pde10a: (TS22, RNA in situ) PMID:14681479
- Cept1: (TS22, RNA in situ) PMID:14681479
- B3gnt3: (TS22, RNA in situ) PMID:14681479
- Lap3: (TS22, RNA in situ) PMID:14681479
- Nkx2-1: (TS22, RNA in situ) PMID:14681479
- Cnih1: (TS22, RNA in situ) PMID:14681479
- St3gal4: (TS22, RNA in situ) PMID:14681479
- Vldlr: (TS22, RNA in situ) PMID:14681479
- Gtf2e1: (TS22, RNA in situ) PMID:14681479
- Nme7: (TS22, RNA in situ) PMID:14681479
- Cyp1b1: (TS22, RNA in situ) PMID:14681479
- Rrm2: (TS22, RNA in situ) PMID:14681479
- Polr2j: (TS22, RNA in situ) PMID:14681479
- Abracl: (TS22, RNA in situ) PMID:14681479
- Hecw1 (HECT, C2 and WW domain containing E3 ubiquitin protein ligase 1): (TS22, RNA in situ) PMID:14681479
- Pcdhga9 (protocadherin gamma subfamily A, 9): (TS23, RNA in situ) PMID:21267068
- Grhl2: (TS22, RNA in situ) PMID:14681479
- Cnih3: (TS22, RNA in situ) PMID:14681479
- Sfrp2: (TS22, RNA in situ) PMID:14681479
- Ube3b (ubiquitin protein ligase E3B): (TS22, RNA in situ) PMID:14681479
- Wnt10b: (TS22, RNA in situ) PMID:14681479
- Pigf: (TS22, RNA in situ) PMID:14681479
- Slc12a1: (TS22, RNA in situ) PMID:14681479
- Cer1: (TS22, RNA in situ) PMID:14681479
- Smoc2: (TS22, RNA in situ) PMID:22152679
- Krtap12-1 (keratin associated protein 12-1): (TS22, RNA in situ) PMID:14681479
- Atp6v0a1: (TS22, RNA in situ) PMID:14681479
- Rtn2: (TS22, RNA in situ) PMID:14681479
- Trip13: (TS22, RNA in situ) PMID:14681479
- Hmgcl: (TS22, RNA in situ) PMID:14681479
- Gsx1: (TS22, RNA in situ) PMID:14681479
- Eprs1: (TS22, RNA in situ) PMID:14681479
- Ghrl: (TS22, RNA in situ) PMID:14681479
- Ca2: (TS22, RNA in situ) PMID:14681479
- Frat2: (TS22, RNA in situ) PMID:14681479
- B3gnt5: (TS22, RNA in situ) PMID:14681479
- Mgp: (TS22, RNA in situ) PMID:14681479
- Ippk: (TS22, RNA in situ) PMID:14681479
- Akr1d1: (TS22, RNA in situ) PMID:14681479
- Adcy4: (TS22, RNA in situ) PMID:14681479
- Ndufb9 (NADH:ubiquinone oxidoreductase subunit B9): (TS22, RNA in situ) PMID:14681479
- Abcc5: (TS22, RNA in situ) PMID:14681479
- Nfrkb: (TS22, RNA in situ) PMID:14681479
- Ddc: (TS22, RNA in situ) PMID:14681479
- Sv2a: (TS22, RNA in situ) PMID:14681479
- Gm20186 (predicted gene, 20186): (TS22, RNA in situ) PMID:14681479
- Ndufa5: (TS22, RNA in situ) PMID:14681479
- Nudt2: (TS22, RNA in situ) PMID:14681479
- Pcsk1: (TS22, RNA in situ) PMID:14681479
- Nxn: (TS23, RNA in situ) PMID:21267068
- Galnt7: (TS22, RNA in situ) PMID:14681479
- Tm7sf3: (TS22, RNA in situ) PMID:14681479
- Cpb2: (TS22, RNA in situ) PMID:14681479
- Cdkn1c: (TS22, RNA in situ) PMID:14681479
- Asb4: (TS22, RNA in situ) PMID:14681479
- Csl: (TS22, RNA in situ) PMID:14681479
- Igtp: (TS22, RNA in situ) PMID:14681479
- Slc35c1: (TS22, RNA in situ) PMID:14681479
- Tymp: (TS22, RNA in situ) PMID:14681479
- Fgf6: (TS22, RNA in situ) PMID:14681479
- Syt13: (TS22, RNA in situ) PMID:14681479
- Fhl1: (TS22, RNA in situ) PMID:14681479
- Paics: (TS22, RNA in situ) PMID:14681479
- Pde4a: (TS22, RNA in situ) PMID:14681479
- Pgrmc1: (TS22, RNA in situ) PMID:14681479
- Nuf2: (TS22, RNA in situ) PMID:14681479
- Polr2i: (TS22, RNA in situ) PMID:14681479
- Rhoj: (TS23, RNA in situ) PMID:21267068
- Pou3f3: (TS22, RNA in situ) PMID:14681479
- Adcy1: (TS22, RNA in situ) PMID:14681479
- Acp5: (TS22, RNA in situ) PMID:14681479
- Entpd1: (TS22, RNA in situ) PMID:14681479
- Kmt2e: (TS22, RNA in situ) PMID:14681479
- Chpt1: (TS22, RNA in situ) PMID:14681479
- Bhmt2: (TS22, RNA in situ) PMID:14681479
- Pttg1ip: (TS22, RNA in situ) PMID:14681479
- Smpd1: (TS22, RNA in situ) PMID:14681479
- Echdc2: (TS22, RNA in situ) PMID:14681479
- Cyp39a1 (cytochrome P450, family 39, subfamily a, polypeptide 1): (TS22, RNA in situ) PMID:14681479
- Ube4b: (TS22, RNA in situ) PMID:14681479
- Sulf1: (TS23, RNA in situ) PMID:17593974; (TS25, RNA in situ) PMID:17593974
- Fgfr4: (TS22, RNA in situ) PMID:14681479
- Vps18: (TS22, RNA in situ) PMID:14681479
- Eno1: (TS22, RNA in situ) PMID:14681479
- Maz: (TS22, RNA in situ) PMID:14681479
- Hal: (TS22, RNA in situ) PMID:14681479
- Aldh9a1: (TS22, RNA in situ) PMID:14681479
- Patz1: (TS22, RNA in situ) PMID:14681479
- App: (TS22, RNA in situ) PMID:14681479
- Rpe: (TS22, RNA in situ) PMID:14681479
- Tlx1: (TS22, RNA in situ) PMID:14681479
- Pcyt1a: (TS22, RNA in situ) PMID:14681479
- Serpinf1 (serine (or cysteine) peptidase inhibitor, clade F, member 1): (TS22, RNA in situ) PMID:14681479
- Lars1 (leucyl-tRNA synthetase 1): (TS22, RNA in situ) PMID:14681479
- Nnt: (TS22, RNA in situ) PMID:14681479
- Pfas: (TS22, RNA in situ) PMID:14681479
- Myom1: (TS22, RNA in situ) PMID:14681479
- Foxi1: (TS22, RNA in situ) PMID:14681479
- Lipa: (TS22, RNA in situ) PMID:14681479
- Dgka: (TS22, RNA in situ) PMID:14681479
- Mogs: (TS22, RNA in situ) PMID:14681479
- Cant1: (TS22, RNA in situ) PMID:14681479
- Bdnf: (TS22, RNA in situ) PMID:14681479
- Fbp2: (TS22, RNA in situ) PMID:14681479
- Ubr4: (TS22, RNA in situ) PMID:14681479
- Coq7: (TS22, RNA in situ) PMID:14681479
- Man2b1: (TS22, RNA in situ) PMID:14681479
- Myf5: (TS22, RNA in situ) PMID:14681479
- Fzd7 (frizzled class receptor 7): (TS19, RNA in situ) PMID:18364260; (TS22, RNA in situ) PMID:14681479
- Smad1: (TS22, RNA in situ) PMID:14681479
- Galnt17: (TS22, RNA in situ) PMID:14681479
- Nek7: (TS22, RNA in situ) PMID:14681479
- Crls1: (TS22, RNA in situ) PMID:14681479
- Bpgm: (TS22, RNA in situ) PMID:14681479
- Gstp2: (TS22, RNA in situ) PMID:14681479
- Tac1: (TS22, RNA in situ) PMID:14681479
- Pdhx (pyruvate dehydrogenase complex, component X): (TS22, RNA in situ) PMID:14681479
- Uqcrq: (TS22, RNA in situ) PMID:14681479
- Fubp3 (far upstream element (FUSE) binding protein 3): (TS22, RNA in situ) PMID:14681479
- Lig1: (TS22, RNA in situ) PMID:14681479
- Acot1 (acyl-CoA thioesterase 1): (TS22, RNA in situ) PMID:14681479
- Etfdh: (TS22, RNA in situ) PMID:14681479
- Prpf40a: (TS22, RNA in situ) PMID:14681479
- Epha4: (TS22, RNA in situ) PMID:14681479
- Hsd3b4: (TS22, RNA in situ) PMID:14681479
- Ctnna1: (TS22, RNA in situ) PMID:14681479
- Gcat: (TS22, RNA in situ) PMID:14681479
- Nr2f2: (TS22, RNA in situ) PMID:14681479
- Map3k12: (TS22, RNA in situ) PMID:14681479
- Parva: (TS22, RNA in situ) PMID:14681479
- Slc9a8: (TS22, RNA in situ) PMID:14681479
- Memo1: (TS22, RNA in situ) PMID:14681479
- Cyp2j9: (TS22, RNA in situ) PMID:14681479
- Smtn (smoothelin): (TS23, RNA in situ) PMID:21267068
- Hepacam: (TS22, RNA in situ) PMID:14681479
- Adh1 (alcohol dehydrogenase 1 (class I)): (TS22, RNA in situ) PMID:14681479
- Runx1t1: (TS22, RNA in situ) PMID:14681479
- Gstp1 (glutathione S-transferase, pi 1): (TS22, RNA in situ) PMID:14681479
- Atp6v1a: (TS22, RNA in situ) PMID:14681479
- Dars1: (TS22, RNA in situ) PMID:14681479
- Pcbp3: (TS22, RNA in situ) PMID:14681479
- Chd2: (TS22, RNA in situ) PMID:14681479
- Nudt9 (nudix hydrolase 9): (TS22, RNA in situ) PMID:14681479
- Abcg1: (TS22, RNA in situ) PMID:14681479
- Map3k2: (TS22, RNA in situ) PMID:14681479
- Vipr2: (TS22, RNA in situ) PMID:14681479
- Polr1a: (TS22, RNA in situ) PMID:14681479
- Polr3k: (TS22, RNA in situ) PMID:14681479
- Lpcat4: (TS22, RNA in situ) PMID:14681479
- Uncx: (TS22, RNA in situ) PMID:14681479
- Calb2: (TS22, RNA in situ) PMID:14681479
- Sgk3: (TS22, RNA in situ) PMID:14681479
- Sdhb: (TS22, RNA in situ) PMID:14681479
- Atp5f1b: (TS22, RNA in situ) PMID:14681479
- Ppp2r1a: (TS22, RNA in situ) PMID:14681479
- Dnajb9: (TS22, RNA in situ) PMID:14681479
- Hyal2: (TS22, RNA in situ) PMID:14681479
- Atm: (TS22, RNA in situ) PMID:14681479
